GO term: protein localization to paranode region of axon
Species: Rattus norvegicus
Database: Gene Ontology annotations
Description: A cellular protein localization process in which a protein is transported to, or maintained at, the paranode region of an axon.
Identifier: GO:0002175
Synonyms: protein localisation to paranode region of axon
Parent terms: is a protein localization to axon
Aspect: biological process
Evidence codes: IEA electronic annotation; ISO sequence orthology; ISS sequence or structural similarity

Genes annotated directly (5):
- Cntnap1 (contactin associated protein 1): involved in, ISS; ISO
- Epb41l3 (erythrocyte membrane protein band 4.1-like 3): involved in, ISO
- Mal (mal, T-cell differentiation protein): involved in, IEA; ISO
- Nfasc (neurofascin): acts upstream of or within, ISO
- Ugt8 (UDP glycosyltransferase 8): involved in, IEA; ISO
